Gene list: GOBP_STRIATED_MUSCLE_CELL_APOPTOTIC_PROCESS
Species: Mus musculus
Database: MSigDB 2026.2.Mm, GO biological process
Description: striated muscle cell apoptotic process
Exact source: GO:0010658

Members (80):
Acot1, Adcy10, Adrb1, Adrb2, Agt, Ambra1, Apaf1, Atg7, Atp2a2, Atp5if1, Bag3, Bcl2, Bnip3, Camk2a, Camk2d, Capn1, Capn2, Casp12, Cflar, Ctf1, Cxcr2, Dynlt1b, Eif5a, Fbxo32, Fndc1,
Gata4, Gata6, Gch1, Ghrh, Gnb1, Gngt1, Gpr35, Hand2, Hey2, Hmgcr, Hsf1, Hsp90aa1, Hspa8, Hspb6, Igfbp3, Ilk, Jak2, Ltk, Map3k5, Mapk8, Mdk, Mff, Mfn2, Mrtfa, Myocd,
Nfe2l2, Nkx2-5, Nol3, Notch1, Npm1, Nrg1, Nupr1, Pax8, Pcmt1, Pdpk1, Pou4f2, Ppp1r10, Pten, Ptpn1, Qki, Rapgef3, Rgl2, Rps6ka2, Sfrp2, Sirt1, Sirt4, Sirt5, Slc25a4, Smad4, Tigar,
Tlr2, Trem1, Trip10, Trp53, Zfas1
